Gene set: Cercopithecine betaherpesvirus 5 membrane protein US12D (gene: US12D)
Species: Homo sapiens
Database: Enrichr library Virus-Host PPI P-HIPSTer 2020
Set type: human proteins that interact, or are predicted to interact, with a virus or viral protein
Resource: http://phipster.org/

Genes (15):
APP, ATM, BAG3, GRB2, SFN, SRC, STAT1, STAT3, TRIM28, YWHAB, YWHAE, YWHAG, YWHAH, YWHAQ, YWHAZ
